microRNA set: MRPS18A
Species: Homo sapiens
Database: miEAA, NPInter mature

microRNAs (4):
- hsa-miR-1972
- hsa-miR-2355-5p
- hsa-miR-4323
- hsa-miR-711
